Relations of Homo sapiens HMGN1P30 in curated interaction databases, through Pathway Commons

HMGN1P30 interacts with ABCF1 (BioGRID) [PMID 26344197].